microRNA family: miR-491-5p (seed GUGGGGA)
Species: Homo sapiens
Database: TargetScanHuman 8.0
Description: Members: hsa-miR-491-5p AGUGGGGAACCCUUCCAUGAGG
Method: default predictions from seed matches in 3' UTRs; a lower score predicts stronger repression

Cumulative weighted context++ score -0.4 or lower (59):
AMD1, ARHGAP19-SLIT1, ASB13, B4GALT5, BCL6B, CNN2, COL26A1, CREB3L2, CYP26B1, DERL3, DGCR2, DMPK, DNAJB5, ELAVL3, ELAVL4, ELOVL1, FAM222B, FBXO41, FNBP1, FOXP4, GATAD2B, GIPC1, HAP1, KAT8, LDLRAD2,
LRFN1, LYNX1, MS4A15, NFASC, NFIB, NFKBID, NOVA2, NPFFR1, PEA15, PEG10, PER2, PLA2G15, RABIF, RPL18, SEMA4G, SHANK3, SHISA6, SIX5, SLC39A13, SPEM2, SPRED3, SYNGAP1, SYT2, TAF10, TCF7,
TMEM132B, TMEM35A, TSKU, USP13, VWA1, ZBTB4, ZBTB8A, ZMYM4, ZNF703

Score from -0.4 to -0.2 (79):
- GDAP2 (ganglioside induced differentiation associated protein 2)
- IMPG1 (interphotoreceptor matrix proteoglycan 1)
- MN1 (MN1 proto-oncogene, transcriptional regulator)
- EIF5B (eukaryotic translation initiation factor 5B)
- PAIP2B (poly(A) binding protein interacting protein 2B)
- TEAD3 (TEA domain transcription factor 3)
- CFAP263 (cilia and flagella associated protein 263)
- MYT1L (myelin transcription factor 1 like)
- ZC3H7B (zinc finger CCCH-type containing 7B)
- MAPK8IP3 (mitogen-activated protein kinase 8 interacting protein 3)
- MBD6 (methyl-CpG binding domain protein 6)
- CDYL2 (chromodomain Y like 2)
- POC1B-GALNT4 (POC1B-GALNT4 readthrough)
- RASL10B (RAS like family 10 member B)
- DOK4 (docking protein 4)
- DLGAP3 (DLG associated protein 3)
- MARCKS (myristoylated alanine rich protein kinase C substrate)
- RGMB (repulsive guidance molecule BMP co-receptor b)
- FADS2 (fatty acid desaturase 2)
- ERGIC1 (endoplasmic reticulum-golgi intermediate compartment 1)
- GRAMD1B (GRAM domain containing 1B)
- DYRK1B (dual specificity tyrosine phosphorylation regulated kinase 1B)
- RSBN1 (round spermatid basic protein 1)
- CCDC97 (coiled-coil domain containing 97)
- LRRC4B (leucine rich repeat containing 4B)
- IQGAP3 (IQ motif containing GTPase activating protein 3)
- OTOP3 (otopetrin 3)
- SP2 (Sp2 transcription factor)
- MOG (myelin oligodendrocyte glycoprotein)
- RNF207 (ring finger protein 207)
- KIAA1614 (KIAA1614)
- IGF2BP1 (insulin like growth factor 2 mRNA binding protein 1)
- RPUSD1 (RNA pseudouridine synthase domain containing 1)
- IL1RAPL1 (interleukin 1 receptor accessory protein like 1)
- OTUD7B (OTU deubiquitinase 7B)
- CFL2 (cofilin 2)
- APH1A (aph-1A gamma-secretase subunit)
- NLE1 (notchless homolog 1)
- STK4 (serine/threonine kinase 4)
- CSRNP2 (cysteine and serine rich nuclear protein 2)
- EFNA3 (ephrin A3)
- SAP30BP (SAP30 binding protein)
- PORCN (porcupine O-acyltransferase)
- SHOC2 (SHOC2 leucine rich repeat scaffold protein)
- P2RX6 (purinergic receptor P2X 6)
- CLIP2 (CAP-Gly domain containing linker protein 2)
- CTD-2545M3.6
- TSNARE1 (t-SNARE domain containing 1)
- PIP4K2B (phosphatidylinositol-5-phosphate 4-kinase type 2 beta)
- HNRNPA0 (heterogeneous nuclear ribonucleoprotein A0)
- CELF3 (CUGBP Elav-like family member 3)
- PBX2 (PBX homeobox 2)
- NIPAL2 (NIPA like domain containing 2)
- RUNDC1 (RUN domain containing 1)
- USP20 (ubiquitin specific peptidase 20)
- TLN1 (talin 1)
- KDM4B (lysine demethylase 4B)
- CTIF (cap binding complex dependent translation initiation factor)
- PADI2 (peptidyl arginine deiminase 2)
- ARHGAP9 (Rho GTPase activating protein 9)
- SMARCD1 (SWI/SNF related BAF chromatin remodeling complex subunit D1)
- NCBP3 (nuclear cap binding subunit 3)
- NRG2 (neuregulin 2)
- PRR3 (proline rich 3)
- TEX261 (testis expressed 261)
- C2CD2L (C2CD2 like)
- VPS13B (vacuolar protein sorting 13 homolog B)
- VASP (vasodilator stimulated phosphoprotein)
- POGK (pogo transposable element derived with KRAB domain)
- SIT1 (signaling threshold regulating transmembrane adaptor 1)
- KAT7 (lysine acetyltransferase 7)
- RORB (RAR related orphan receptor B)
- HIPK3 (homeodomain interacting protein kinase 3)
- BCL2L2 (BCL2 like 2)
- MOCS1 (molybdenum cofactor synthesis 1)
- SCIMP (SLP adaptor and CSK interacting membrane protein)
- PGBD5 (piggyBac transposable element derived 5)
- PDGFRA (platelet derived growth factor receptor alpha)
- STXBP1 (syntaxin binding protein 1)

Score weaker than -0.2, or not scored (53):
AC074091.13, ACVRL1, AL354993.1, ANTKMT, APPBP2, BNC2, C10orf71, CAPN7, CDC6, CHD3, CSMD2, CSRNP3, DDHD1, DIS3, DMWD, DNAJA2, ERN1, ESS2, FAF1, GCNT4, GTF2F1, HSD17B8, HYCC2, IKZF3, ISCA2,
KDM5B, MED29, MRPL17, MYO1F, N4BP3, NUP98, PAPLN, PAPOLG, PDE1B, POFUT1, PPARGC1B, PPP6C, PSD4, PSMB5, PTGS1, PTPN11, RPRD2, RPS14, RTF1, SMTNL2, SRCAP, SRGAP3, STK40, SZRD1, TRIOBP,
ZBTB10, ZBTB20, ZNF644
